Telomerase holoenzyme complex
Homo sapiens, Enrichr library Jensen COMPARTMENTS

Set type: proteins located in a subcellular compartment
Resource: http://compartments.jensenlab.org/

Genes (12):
- WRAP53 (WD repeat containing antisense to TP53)
- PTGES3 (prostaglandin E synthase 3)
- TERT (telomerase reverse transcriptase)
- GAR1 (GAR1 ribonucleoprotein)
- DKC1 (dyskerin pseudouridine synthase 1)
- NVL (nuclear VCP like)
- NOP10 (NOP10 ribonucleoprotein)
- SMG5 (SMG5 nonsense mediated mRNA decay factor)
- SMG7 (SMG7 nonsense mediated mRNA decay factor)
- NHP2 (NHP2 ribonucleoprotein)
- TEP1 (telomerase associated protein 1)
- SMG6 (SMG6 nonsense mediated mRNA decay factor)
